hmmrrhamm
Homo sapiens, Harmonizome dataset GeneRIF Biological Term Annotations

Set type: biological term
Association: gene-biological term associations from literature-supported statements describing functions of genes
Measurement: association by literature curation

Genes (7):
- AURKA (aurora kinase A)
- BSG (basigin (Ok blood group))
- ERCC1 (ERCC excision repair 1, endonuclease non-catalytic subunit)
- HMMR (hyaluronan mediated motility receptor)
- PMPCB (peptidase, mitochondrial processing subunit beta)
- PNPT1 (polyribonucleotide nucleotidyltransferase 1)
- TPX2 (TPX2 microtubule nucleation factor)
